hydroxymethylbilane synthase activity (GO:0004418)
Mus musculus, miEAA, GO Annotations indirect mature

microRNAs (1):
mmu-miR-122-5p
